# descending neuron of the posterior brain DNp29

Organism: Drosophila melanogaster
Source: Alliance of Genome Resources curated wild-type expression

Adult neuropeptide F-expressing descending neuron belonging to the DNp group, having a large cell body in the posterior dorsomedial brain (Lee et al., 2006; Namiki et al., 2018). In the brain, it has neurites in the inferior and superior clamp, inferior bridge, cantle, superior lateral protocerebrum, posterior lateral protocerebrum, anterior and posterior ventrolateral protocerebrum, superior posterior slope, vest and gnathal ganglion (Namiki et al., 2018). It descends on the contralateral side of the cervical connective, fasciculates with the ventral medial tract of the ventral cervical fascicle, and innervates the intermediate and lower tectulum, abdominal neuromere and wing sensory neuropil (Namiki et al., 2018). There is one of these cells per hemisphere (Lee et al., 2006; Namiki et al., 2018).

Genes expressed here (1):
- NPF (neuropeptide F): (adult stage, in situ reporter) PMID:34934925

Identifier: FBbt:00047662
Synonyms: adult NPF P1 neuron; DNp29; DNxn043; dorsomedial neuropeptide F (NPF) neuron; G6P[NPF] neuron; NPFP1
Parent terms: is a descending neuron of the posterior brain; is a adult NPF neuron
